Organism: Candida dubliniensis CD36
Source: Gene Ontology annotations
Aspect: biological process
Evidence codes: IEA electronic annotation

Genes annotated directly (1):
- RCN1 (Rcn1p): acts upstream of or within, IEA

Further genes annotated to more specific terms (3):
- CNA1
- FLC2 (flavin adenine dinucleotide transporter)
- SNF1 (AMP-activated serine/threonine-protein kinase catalytic subunit)

GO term: calcium-mediated signaling
Any intracellular signal transduction in which the signal is passed on within the cell via calcium ions.
Identifier: GO:0019722
Synonyms: calcium ion signaling; calcium signaling; calcium signalling; calcium-mediated signalling
Parent terms: is a intracellular signaling cassette
Child terms with annotated genes: CAMKK-AMPK signaling cascade (1); calcineurin-mediated signaling (2)
